Organism: Homo sapiens
Source: Probes & Drugs

Targets (7):
- GRIN1 (glutamate ionotropic receptor NMDA type subunit 1): biochemical pActivity 7.72; cellular pActivity 8.01
- GRIN2A (glutamate ionotropic receptor NMDA type subunit 2A): biochemical pActivity 7.72; cellular pActivity 8.01
- GRIN2B (glutamate ionotropic receptor NMDA type subunit 2B): biochemical pActivity 6.96
- GRIN2C (glutamate ionotropic receptor NMDA type subunit 2C): biochemical pActivity 6.96
- GRIN2D (glutamate ionotropic receptor NMDA type subunit 2D): biochemical pActivity 6.96
- GRIN3A (glutamate ionotropic receptor NMDA type subunit 3A): biochemical pActivity 6.96
- GRIN3B (glutamate ionotropic receptor NMDA type subunit 3B): biochemical pActivity 6.96

Compound: DEXOXADROL
